Organism: Arabidopsis thaliana
Source: Gene Ontology annotations
Aspect: biological process
Evidence codes: IMP mutant phenotype

Genes annotated directly (1):
- PDR2 (phosphate deficiency response 2): acts upstream of or within, IMP PMID:19666499

GO term: stem cell fate determination
The process in which a cell becomes capable of differentiating autonomously into a stem cell regardless of its environment; upon determination, the cell fate cannot be reversed.
Identifier: GO:0048867
Parent terms: is a cell fate determination; part of stem cell fate commitment
